Renal cell carcinoma
Homo sapiens, miEAA, MNDR precursor

microRNAs (243):
hsa-mir-450a-1, hsa-mir-26a-1, hsa-mir-129-1, hsa-mir-320b-1, hsa-mir-335, hsa-mir-509-3, hsa-mir-1236, hsa-mir-9-2, hsa-mir-212, hsa-mir-7-3, hsa-mir-99b, hsa-mir-941-4, hsa-mir-548a-1, hsa-mir-550b-1, hsa-mir-125b-2, hsa-mir-106a, hsa-mir-128-1, hsa-mir-411, hsa-mir-135a-1, hsa-mir-518a-1, hsa-mir-196a-2, hsa-mir-30c-1, hsa-mir-378d-2, hsa-mir-508, hsa-mir-138-2,
hsa-mir-105-2, hsa-mir-521-2, hsa-mir-655, hsa-mir-381, hsa-let-7a-3, hsa-mir-302b, hsa-mir-572, hsa-mir-1285-2, hsa-mir-629, hsa-mir-3179-3, hsa-mir-105-1, hsa-mir-378e, hsa-mir-1302-2, hsa-mir-133b, hsa-mir-550a-3, hsa-mir-1302-7, hsa-mir-646, hsa-mir-224, hsa-mir-384, hsa-mir-29c, hsa-mir-16-2, hsa-mir-1290, hsa-mir-27a, hsa-mir-96, hsa-mir-516b-2,
hsa-mir-122, hsa-mir-548a-3, hsa-mir-103a-1, hsa-mir-146a, hsa-mir-1285-1, hsa-mir-488, hsa-mir-181a-2, hsa-mir-184, hsa-mir-124-3, hsa-mir-125a, hsa-mir-21, hsa-mir-217, hsa-mir-149, hsa-mir-1302-8, hsa-mir-526a-2, hsa-mir-514a-1, hsa-mir-183, hsa-mir-153-2, hsa-mir-150, hsa-mir-127, hsa-mir-205, hsa-mir-1-1, hsa-mir-372, hsa-mir-215, hsa-let-7f-2,
hsa-mir-495, hsa-let-7f-1, hsa-mir-103b-1, hsa-mir-151a, hsa-mir-329-2, hsa-mir-199a-1, hsa-mir-92a-1, hsa-mir-26b, hsa-mir-10b, hsa-mir-200b, hsa-mir-378b, hsa-mir-526a-1, hsa-mir-100, hsa-mir-378h, hsa-mir-320b-2, hsa-mir-34b, hsa-mir-148a, hsa-mir-1260b, hsa-mir-204, hsa-mir-23b, hsa-mir-199a-2, hsa-mir-3130-1, hsa-mir-760, hsa-mir-519a-2, hsa-mir-181b-2,
hsa-mir-548d-1, hsa-mir-514a-2, hsa-mir-194-2, hsa-mir-1302-5, hsa-mir-210, hsa-mir-143, hsa-mir-99a, hsa-mir-521-1, hsa-mir-29b-1, hsa-mir-1302-1, hsa-mir-516b-1, hsa-mir-1302-4, hsa-mir-1291, hsa-mir-194-1, hsa-mir-124-2, hsa-mir-516a-1, hsa-mir-513a-2, hsa-mir-30c-2, hsa-mir-200a, hsa-mir-320d-2, hsa-mir-509-1, hsa-mir-24-2, hsa-mir-24-1, hsa-mir-200c, hsa-mir-320a,
hsa-mir-30d, hsa-mir-145, hsa-mir-509-2, hsa-mir-1302-3, hsa-mir-130b, hsa-mir-142, hsa-mir-452, hsa-mir-708, hsa-mir-454, hsa-mir-376a-1, hsa-mir-126, hsa-mir-515-2, hsa-mir-663a, hsa-mir-512-2, hsa-mir-103b-2, hsa-mir-9-3, hsa-mir-125b-1, hsa-mir-3179-1, hsa-mir-378i, hsa-mir-513a-1, hsa-mir-182, hsa-mir-135a-2, hsa-let-7g, hsa-mir-363, hsa-mir-1233-1,
hsa-let-7a-2, hsa-mir-185, hsa-mir-144, hsa-mir-101-1, hsa-mir-941-1, hsa-mir-146b, hsa-mir-139, hsa-mir-16-1, hsa-mir-550a-1, hsa-mir-571, hsa-mir-367, hsa-mir-181a-1, hsa-let-7c, hsa-mir-515-1, hsa-let-7i, hsa-mir-106b, hsa-mir-28, hsa-let-7a-1, hsa-mir-320d-1, hsa-mir-362, hsa-mir-34c, hsa-mir-514a-3, hsa-mir-1233-2, hsa-mir-518a-2, hsa-mir-550b-2,
hsa-mir-218-1, hsa-mir-34a, hsa-mir-1302-6, hsa-mir-320c-2, hsa-mir-129-2, hsa-mir-29b-2, hsa-mir-133a-1, hsa-mir-548d-2, hsa-mir-339, hsa-mir-9-1, hsa-mir-137, hsa-let-7e, hsa-mir-199b, hsa-mir-450a-2, hsa-mir-134, hsa-mir-181b-1, hsa-mir-3179-2, hsa-mir-3130-2, hsa-mir-30a, hsa-mir-101-2, hsa-mir-376a-2, hsa-mir-7-1, hsa-mir-378d-1, hsa-mir-512-1, hsa-mir-103a-2,
hsa-mir-329-1, hsa-let-7d, hsa-mir-550a-2, hsa-mir-133a-2, hsa-mir-138-1, hsa-mir-155, hsa-mir-128-2, hsa-mir-1247, hsa-mir-214, hsa-mir-302c, hsa-mir-378a, hsa-mir-15a, hsa-mir-151b, hsa-mir-378c, hsa-mir-1-2, hsa-mir-451a, hsa-mir-519a-1, hsa-mir-206, hsa-mir-365b, hsa-mir-548a-2, hsa-mir-516a-2, hsa-mir-221, hsa-mir-19a, hsa-mir-203a, hsa-mir-497,
hsa-mir-625, hsa-mir-429, hsa-mir-19b-2, hsa-mir-136, hsa-mir-218-2, hsa-mir-7-2, hsa-mir-196a-1, hsa-mir-92a-2, hsa-mir-425, hsa-let-7b, hsa-mir-26a-2, hsa-mir-320c-1, hsa-mir-124-1, hsa-mir-153-1, hsa-mir-941-3, hsa-mir-216a, hsa-mir-141, hsa-mir-195
